Organism: Mus musculus
Source: Enrichr library MGI Mammalian Phenotype Level 4 2024
Set type: genes associated with a phenotype
Resource: http://www.informatics.jax.org/

Genes (49):
Alkbh7 Antxr1 Antxr2 Apaf1 Atm Bbc3 Casp12 Casp3 Casp9 Cd44 Cebpb Cnpy2 Dab2ip Dapk1 Dph1 Dusp6 Eef2 Eef2k Eif2ak2 Endog Ero1a Erp29 Fadd Faf1 Glrx
Hsf1 Ift122 Ip6k2 Map3k5 Mbd4 Mlh1 Mlkl Noa1 Pacc1 Pawr Pmaip1 Ppif Raf1 Ripk1 Ripk3 Setd7 Spp1 Smug1 Spout1 Stat1 Stk38 Tradd Trim27 Trp53

Set: Decreased Sensitivity To Induced Cell Death MP:0008944
